Transcription factor: SP9 (Sp9 transcription factor)
Species: Homo sapiens
Database: ChEA3 tissue library, innate immunity
Content: genes co-expressed with the factor in samples of this tissue

Co-expressed genes (300):
TDO2, PRR32, SPATA31F3, PINLYP, NBPF4, DCAF12L1, XAGE1A, NKX6-1, SQLE, SMAP2, TMTC1, XAGE1B, ZFP69B, CAP1, NFYC, FOXL2, RLF, CTD-2620I22.2, ROBO4, AGT, TWIST1, BARX1, UCN2, KNOP1P1, CSPG4P13,
ZMPSTE24, HMGA1P1, MAGEB2, MTSS1, DYNLT5, INAVA, TTC29, NKX2-4, SPATA31F2P, OTX1, PRR16, ULBP2, RFX8, FOXE1, YBX1, NOMO1, RP11-347H15.1, FOXJ3, ADCY8, KLHL38, ADAMTS8, CYP19A1, C3orf80, PCDHGA11, PKDCC,
SLC39A14, IGFBP3, CITED4, DMRT3, YBX1P1, NOS2, MYEOV, P3H1, CARS1P2, SATB2, RP11-550F7.1, SHANK1, APOC2, NT5E, COL9A2, SPNS2, RGS16, TRPM8, VAV3, SLC25A24P2, RP11-726G23.10, ERMAP, AR, HMGA1, ZNF280A,
DUSP9, MFSD2A, NRG1, PABPC4, PPP1R2P4, RAB11FIP5, PTGS1, ADAMTS15, PPFIBP1, TBX18, SHOX2, PPT1, DMRT2, SLC22A31, PCDH20, CCL21, ZFP69, AC255361.1, ISM1, TRIT1, SPA17, EXO5, BHLHE22, NBPF6, NTSR1,
MEIOB, BMP8B, PEX5L, RGS13, FAM216B, CMYA5, ZNF684, ITGA5, NBPF22P, RP5-1052I5.2, GGTLC4P, GLUD2, ADPRHL1, CSPG4, SZT2, FAM91A3P, FTH1P15, RP11-201K10.3, ALX4, SYNJ2, TBX15, CTPS1, PCDHB6, MAP3K7CL, RP11-685B14.3,
RPS6KA2, MMP8, MSL3B, WIPF3, RP11-3J10.7, PPCS, NT5C1A, KCNQ4, KDM4A, LRRC3B, GABRR2, ALKAL1, MLNR, HSPE1P3, DUSP7, SPATA9, PCDHB8, RP11-403I13.9, ABCC6, VSIG2, CACNA1E, HSPB3, HSPB7, RP11-488L18.4, LANCL3,
ERLIN2, PPIE, PFKFB4, RTL3, ZNF736P10Y, ZNF117, HDAC9, SLC20A1, KIF17, C5AR2, SPRY2, GPC3, SLC20A2, SLC2A1, TSPYL5, STK10, RP11-889L3.4, WWC2, GIPC3, FOXD1, ZNF697, FBXO28, EI24, RP3-342P20.2, B4GALT3,
ENTR1P2, TMPRSS11F, DAZL, RP11-353N4.5, PRAME, CPNE2, WDR26, DPEP1, TUT7, NKX3-2, XRCC1, CDK6, NOMO3, MYO1E, COX6A1P2, PCSK6, RIMS3, FAM86B3P, CD109, TGFB3, SASH1, HDGF, NRGN, SDC2, ATP8B2,
OXCT2, MID1IP1, RAB17, AMY1C, NOMO2, CDK20, HMGN2P6, RP11-488L18.6, TXNP5, SLC41A1, SLC4A7, SRF, LPAR4, DUSP14, LIMS1, WT1, SLC45A3, DUSP6, CCND1, SLC17A7, RADX, ALCAM, TMEM184C, IRGQ, ABHD17AP5,
P3H2, MMP14, CDC42SE1, BX842568.2, PHLDA1, CES2, HYDIN2, POLR3D, ERMP1, CDK19, SACK1H, FXYD6P2, RASGRF1, PPARD, MFSD2B, PCM1, CCDC144NL, ULBP3, PTPRK, VASP, TAF5L, ADAM17, CHSY1, DOCK10, COL6A1,
ARHGAP30, MACROH2A1, SLITRK4, S100A16, RPL13AP5, MTND2P28, C6orf120, CBS, HYOU1, KRT18P32, HS3ST3A1, PTGES3L-AARSD1, SPTLC1P1, SCMH1, RGS1, FIBCD1, TBL2, TMT1B, ATP6V1B1, STK38L, TNNI3K, HEYL, MCFD2, RARG, TMEM215,
RHBDF1, MAK16, RNASEH1P1, SH3RF1, THAP12P3, RPL12P38, STC1, KRT12, DOCK6, OLA1, RAI14, EPRS1, DLX4, RP11-388K12.3, TBX20, HS2ST1, FANCE, RPS3AP24, UBE2Q1, DENND3, FBXO32, RP11-244F12.1, HSD3BP5, DUXAP4, NOL6
